# hyper IgE syndrome

Organism: Rattus norvegicus
Source: Alliance of Genome Resources disease annotations
Evidence codes: IEA electronic annotation

A hyperimmunoglobulin syndrome that is characterized by eczema, distinct facial features, a tendency to experience bone fractures and recurrent bacterial infections of the skin and lungs.

Associated genes (2):
- Il6r (interleukin 6 receptor): implicated via orthology, IEA based on IL6R (Hsa)
- Stat6 (signal transducer and activator of transcription 6): implicated via orthology, IEA based on STAT6 (Hsa)

Further genes annotated to more specific terms (6):
- Stat3 (signal transducer and activator of transcription 3)
- Il4r (interleukin 4 receptor)
- Zfp341 (zinc finger protein 341)
- Dock8 (dedicator of cytokinesis 8)
- Tyk2 (tyrosine kinase 2)
- Il6st (interleukin 6 cytokine family signal transducer)

Identifier: DOID:0080545
Synonyms: HIE Syndrome; HIE syndromes; Hyper-IgE Syndromes; Hyperimmunoglobulinemia E Syndrome; Hyperimmunoglobulinemia E Syndromes; hyperimmunoglobulin E recurrent infection syndrome
Parent terms: is a hyperimmunoglobulin syndrome; is a phagocyte bactericidal dysfunction
Child terms with annotated genes: hyper IgE recurrent infection syndrome 2 (1); autosomal recessive hyper-IgE syndrome 3 with recurrent infections (1); hyper IgE recurrent infection syndrome 4 (1); immunodeficiency 35 (1); autosomal dominant hyper-IgE syndrome 1 with recurrent infections (2)
